Organism: Homo sapiens
Source: Enrichr library PFOCR Pathways 2023
Set type: genes read from a pathway figure of a published paper
Resource: https://pfocr.wikipathways.org/

Genes (9):
- MTHFD1L (methylenetetrahydrofolate dehydrogenase (NADP+ dependent) 1 like)
- MTHFD2 (methylenetetrahydrofolate dehydrogenase (NADP+ dependent) 2, methenyltetrahydrofolate cyclohydrolase)
- MTHFD1 (methylenetetrahydrofolate dehydrogenase, cyclohydrolase and formyltetrahydrofolate synthetase 1)
- SHMT2 (serine hydroxymethyltransferase 2)
- CD2 (CD2 molecule)
- GLDC (glycine decarboxylase)
- PHGDH (phosphoglycerate dehydrogenase)
- SHMT1 (serine hydroxymethyltransferase 1)
- MTHFD2L (methylenetetrahydrofolate dehydrogenase (NADP+ dependent) 2 like)

Gene set: PMC6737211 F5
Study: PMC6737211
